# H3K4me1_G1E-ER4_mm9_2 (part 3 of 3)

Organism: Mus musculus (genes given as human orthologs)
Source: Harmonizome dataset ENCODE Histone Modification Site Profiles
Set type: histone modification site profile
Association: gene-histone modification site profile associations by modification of histone near gene in cell line
Measurement: histone DNA-binding by ChIP-seq

Genes, continued:
RABEP1, RABEP2, RABEPK, RABGEF1, RABGGTA, RABL2A, RABL3, RABL6, RAD21, RAD23B, RAD50, RAD51, RAD51AP1, RAD51C, RAD51D, RAD52, RAD54B, RAD54L2, RAD9A, RADX, RAE1, RAF1, RAG1, RAG2, RALA,
RALBP1, RALGAPA1, RALGAPA2, RALGAPB, RALGPS1, RALGPS2, RALY, RAMAC, RAMP2, RAN, RANBP10, RANBP17, RANBP2, RANBP3, RANBP6, RAP1B, RAP1GDS1, RAP2A, RAP2B, RAP2C, RAPGEF1, RAPGEF6, RAPGEFL1, RAPSN, RARA,
RARG, RARS1, RARS2, RASA1, RASA4, RASAL1, RASAL2, RASD1, RASGRP2, RASGRP4, RASL10A, RASL11A, RASL11B, RASSF1, RASSF7, RAVER1, RB1, RBAK, RBBP5, RBBP6, RBBP9, RBFA, RBFOX2, RBIS, RBKS,
RBL1, RBL2, RBM10, RBM12B, RBM18, RBM19, RBM22, RBM28, RBM33, RBM39, RBM45, RBM48, RBM4B, RBM6, RBM7, RBMS2, RBMX, RBMX2, RBMXL1, RBP1, RBP2, RBPMS, RBPMS2, RBSN, RBX1,
RC3H1, RC3H2, RCAN3, RCBTB2, RCC1, RCCD1, RCE1, RCHY1, RCL1, RCN1, RCN2, RCOR2, RCOR3, RCSD1, RDH10, RDH11, RDH12, RDH14, RDH16, RDM1, RDX, RECQL, RECQL4, RECQL5, REEP2,
REEP4, REEP6, REL, RELA, RELB, RELL1, RELL2, REM2, RENBP, REPS2, RER1, RERE, RESF1, REST, RETN, RETREG3, RETSAT, REX1BD, REXO1, REXO2, REXO4, RFC1, RFC2, RFC3, RFC4,
RFESD, RFFL, RFK, RFNG, RFPL4A, RFT1, RFX1, RFX2, RFXANK, RFXAP, RGCC, RGL2, RGN, RGP1, RGS1, RGS11, RGS12, RGS13, RGS14, RGS18, RGS19, RHBDD1, RHBDD2, RHBDF1, RHD,
RHEB, RHEBL1, RHNO1, RHOA, RHOBTB2, RHOBTB3, RHOC, RHOT2, RHOV, RHPN2, RIBC1, RIC1, RIC8A, RIC8B, RIDA, RIF1, RIGI, RIIAD1, RILP, RILPL1, RIMBP3, RIMOC1, RING1, RINL, RINT1,
RIOK1, RIOK2, RIOK3, RIOX1, RIOX2, RIPK1, RIPK2, RIPOR3, RIPPLY1, RIT1, RITA1, RLBP1, RLIG1, RMDN2, RMDN3, RMI2, RMND5A, RMND5B, RMP64, RNASE1, RNASE10, RNASE12, RNASE4, RNASEH1, RNASEH2A,
RNASEH2B, RNASEH2C, RNASEK, RNASET2, RND2, RNF103, RNF11, RNF111, RNF113A, RNF114, RNF115, RNF125, RNF126, RNF128, RNF13, RNF130, RNF135, RNF138, RNF145, RNF146, RNF149, RNF151, RNF166, RNF168, RNF169,
RNF180, RNF185, RNF187, RNF19A, RNF19B, RNF2, RNF20, RNF207, RNF214, RNF215, RNF24, RNF25, RNF26, RNF34, RNF38, RNF4, RNF40, RNF41, RNF43, RNF44, RNF5, RNF6, RNF8, RNFT1, RNFT2,
RNH1, RNMT, RNPEPL1, ROGDI, ROM1, ROMO1, ROPN1L, RORC, RP9, RPA2, RPAIN, RPAP1, RPAP2, RPAP3, RPE, RPF1, RPGR, RPGRIP1L, RPL10A, RPL11, RPL12, RPL13, RPL13A, RPL17, RPL18,
RPL18A, RPL19, RPL22, RPL22L1, RPL23A, RPL24, RPL26, RPL31, RPL32, RPL34, RPL35, RPL35A, RPL36, RPL36AL, RPL37A, RPL39, RPL3L, RPL41, RPL6, RPL7L1, RPL8, RPL9, RPLP0, RPN1, RPN2,
RPP14, RPP21, RPP25, RPP25L, RPP30, RPP40, RPPH1, RPRD1A, RPS10, RPS11, RPS12, RPS13, RPS15, RPS16, RPS17, RPS18, RPS19, RPS19BP1, RPS2, RPS20, RPS21, RPS25, RPS26, RPS27A, RPS3,
RPS3A, RPS4X, RPS5, RPS6, RPS6KA4, RPS6KB1, RPS6KB2, RPS6KC1, RPS7, RPS8, RPS9, RPTOR, RPUSD1, RPUSD2, RPUSD3, RRAGA, RRAGC, RRAS, RRBP1, RREB1, RRM2B, RRN3, RRP1, RRP12, RRP36,
RRP7A, RRP9, RRS1, RSAD1, RSBN1, RSF1, RSL24D1, RSPH3, RSPO3, RSRC1, RSU1, RTCA, RTCB, RTEL1, RTF2, RTKN, RTN2, RTN3, RTN4IP1, RTP3, RTRAF, RTTN, RUBCN, RUFY3, RUNDC1,
RUNDC3A, RUNX1, RUVBL1, RWDD2A, RWDD2B, RWDD3, RWDD4, RXFP4, RXRB, RXYLT1, RYBP, RYK, RYR1, S100A1, S100A13, S100PBP, S1PR1, S1PR2, S1PR4, SAA3P, SAAL1, SAC3D1, SACK1D, SACK1E, SAMD4B,
SAMD7, SAMD9L, SAMM50, SAMSN1, SAMTOR, SANBR, SAP18, SAP25, SAP30, SAP30BP, SAP30L, SAR1A, SAR1B, SARAF, SARM1, SARNP, SARS1, SARS2, SART1, SASH3, SASS6, SAT2, SAV1, SAXO2, SAXO6,
SBDS, SBF1, SBK1, SBNO1, SBNO2, SC5D, SCAF1, SCAF11, SCAF4, SCAF8, SCAI, SCAMP2, SCAMP4, SCAND1, SCAPER, SCARB1, SCARB2, SCARNA10, SCARNA17, SCARNA2, SCARNA6, SCARNA8, SCCPDH, SCD5, SCFD2,
SCGB1C1, SCGB3A1, SCLT1, SCNM1, SCO1, SCO2, SCP2, SCPEP1, SCRG1, SCRIB, SCRN2, SCRN3, SCT, SCYL1, SCYL3, SDAD1, SDF2L1, SDHA, SDHAF1, SDHAF4, SDHB, SDHC, SDR39U1, SEC13, SEC14L5,
SEC22A, SEC22C, SEC23A, SEC23B, SEC24A, SEC24B, SEC24C, SEC31A, SEC61A1, SEC61A2, SEC61B, SEC61G, SEC62, SECISBP2, SECISBP2L, SECTM1, SEL1L, SELENBP1, SELENOH, SELENOI, SELENOK, SELENOO, SELENOT, SELENOW, SELPLG,
SEM1, SEMA3C, SEMA3F, SEMA3G, SEMA4A, SEMA4D, SEMA4G, SENP1, SENP2, SENP3, SENP5, SENP8, SEPHS1, SEPHS2, SEPSECS, SEPTIN1, SEPTIN11, SEPTIN14, SEPTIN6, SERAC1, SERBP1, SERF1A, SERGEF, SERHL, SERINC3,
SERINC4, SERP1, SERPINB6, SERPINB9, SERPINC1, SERPIND1, SERPINE1, SERPINH1, SERPINI1, SERTAD2, SERTAD3, SESN1, SET, SETD4, SETD6, SETD7, SETDB2, SETMAR, SETX, SEZ6L2, SF1, SF3A3, SF3B2, SF3B4, SF3B5,
SF3B6, SFMBT1, SFMBT2, SFPQ, SFR1, SFSWAP, SFT2D1, SFT2D2, SFT2D3, SFXN2, SFXN3, SFXN4, SGCG, SGK1, SGMS1, SGPP1, SGSH, SGSM2, SGTA, SGTB, SH2B3, SH2D2A, SH2D3C, SH2D4B, SH3BGRL3,
SH3BP2, SH3BP5, SH3GL1, SH3GLB2, SH3KBP1, SH3RF2, SH3YL1, SHCBP1, SHCBP1L, SHF, SHISAL2A, SHKBP1, SHLD2, SHMT1, SHOX2, SHPK, SHQ1, SIAH1, SIAH2, SIDT2, SIGLEC1, SIGLEC9, SIGMAR1, SIK1, SIK2,
SIKE1, SIL1, SIMC1, SIN3B, SINHCAF, SIPA1, SIPA1L1, SIPA1L3, SIRAL2, SIRT1, SIRT2, SIRT3, SIRT4, SIRT6, SIRT7, SIT1, SIVA1, SIX4, SIX5, SKA1, SKAP1, SKAP2, SKIC2, SKIC3, SKIC8,
SKIDA1, SKIL, SKP1, SKP2, SLAMF9, SLC10A3, SLC10A5, SLC10A7, SLC11A2, SLC13A2, SLC13A4, SLC16A10, SLC16A11, SLC16A3, SLC16A4, SLC17A4, SLC17A5, SLC17A7, SLC17A9, SLC18A1, SLC18A2, SLC19A1, SLC19A2, SLC1A3, SLC1A5,
SLC1A7, SLC20A1, SLC20A2, SLC22A1, SLC22A17, SLC22A20P, SLC22A4, SLC22A5, SLC22A8, SLC23A1, SLC23A2, SLC23A3, SLC24A1, SLC24A5, SLC25A1, SLC25A10, SLC25A12, SLC25A13, SLC25A15, SLC25A16, SLC25A18, SLC25A19, SLC25A2, SLC25A20, SLC25A21,
SLC25A23, SLC25A29, SLC25A30, SLC25A31, SLC25A32, SLC25A33, SLC25A36, SLC25A38, SLC25A39, SLC25A4, SLC25A43, SLC25A46, SLC25A5, SLC25A51, SLC25A53, SLC26A1, SLC26A10P, SLC26A11, SLC26A2, SLC26A4, SLC26A6, SLC26A9, SLC27A4, SLC28A1, SLC29A1,
SLC29A2, SLC2A4, SLC2A7, SLC2A8, SLC30A2, SLC30A6, SLC30A7, SLC30A9, SLC31A2, SLC33A1, SLC33A2, SLC34A3, SLC35A1, SLC35A2, SLC35A3, SLC35A4, SLC35B1, SLC35B2, SLC35B4, SLC35C1, SLC35D1, SLC35D4, SLC35E1, SLC35E3, SLC35F5,
SLC35G1, SLC35G3, SLC35H1, SLC36A1, SLC37A3, SLC37A4, SLC38A10, SLC38A12, SLC38A2, SLC38A5, SLC38A6, SLC38A7, SLC38A9, SLC39A1, SLC39A11, SLC39A13, SLC39A2, SLC39A4, SLC39A6, SLC39A7, SLC39A8, SLC3A1, SLC41A1, SLC43A1, SLC43A2,
SLC44A2, SLC45A1, SLC46A1, SLC46A3, SLC48A1, SLC49A3, SLC4A1, SLC4A11, SLC4A1AP, SLC4A2, SLC4A9, SLC51A, SLC51B, SLC52A3, SLC5A3, SLC61A1, SLC66A1, SLC66A2, SLC66A3, SLC67A2, SLC6A20, SLC6A4, SLC6A8, SLC71A1, SLC71A2,
SLC75A1, SLC7A1, SLC7A6, SLC7A7, SLC7A8, SLC7A9, SLC8A2, SLC9A6, SLC9A8, SLCO2A1, SLCO4A1, SLF1, SLFN12, SLFN5, SLK, SLU7, SLX1B, SLX9, SMAD2, SMAD4, SMAD5, SMAP2, SMARCA4, SMARCA5, SMARCAL1,
SMARCB1, SMARCD1, SMARCE1, SMC1A, SMC2, SMC5, SMCHD1, SMCO1, SMG1, SMG5, SMG6, SMG7, SMG8, SMG9, SMIM1, SMIM11, SMIM12, SMIM13, SMIM14, SMIM15, SMIM18, SMIM19, SMIM20, SMIM22, SMIM24,
SMIM7, SMIM8, SMN1, SMPD1, SMPD2, SMPD4, SMPD5, SMPDL3B, SMS, SMTNL1, SMU1, SMUG1, SMURF1, SMURF2, SMYD1, SMYD3, SMYD5, SNAI1, SNAI3, SNAP23, SNAP29, SNAP47, SNAPC1, SNAPC2, SNAPC3,
SNAPC4, SNAPC5, SNCA, SND1, SNF8, SNHG12, SNHG3, SNHG5, SNHG7, SNHG8, SNHG9, SNIP1, SNN, SNORA16A, SNORA17A, SNORA17B, SNORA19, SNORA23, SNORA24, SNORA26, SNORA2C, SNORA30, SNORA31, SNORA41, SNORA44,
SNORA52, SNORA5C, SNORA61, SNORA64, SNORA65, SNORA68, SNORA69, SNORA70, SNORA74A, SNORA75, SNORA78, SNORA7A, SNORA81, SNORD103C, SNORD104, SNORD11, SNORD111, SNORD12, SNORD15B, SNORD19, SNORD22, SNORD32A, SNORD33, SNORD34, SNORD35A,
SNORD37, SNORD38A, SNORD42A, SNORD42B, SNORD47, SNORD49A, SNORD49B, SNORD4A, SNORD52, SNORD53, SNORD55, SNORD57, SNORD65, SNORD68, SNORD69, SNORD7, SNORD70, SNORD71, SNORD73A, SNORD83B, SNORD88A, SNORD88C, SNORD92, SNORD93, SNORD99,
SNRNP27, SNRNP40, SNRNP48, SNRNP70, SNRPA1, SNRPB2, SNRPC, SNRPD1, SNRPE, SNTB2, SNU13, SNUPN, SNURF, SNW1, SNX1, SNX11, SNX12, SNX13, SNX17, SNX19, SNX2, SNX21, SNX22, SNX25, SNX29,
SNX3, SNX30, SNX32, SNX4, SNX6, SOCS1, SOCS2, SOCS3, SOCS4, SOCS5, SOCS6, SOCS7, SOD1, SOD2, SOFU1, SORBS1, SORD, SORT1, SOX12, SOX15, SOX17, SOX6, SP2, SP3, SP6,
SPACA6, SPAG1, SPAG4, SPAG5, SPAG9, SPART, SPAST, SPATA17, SPATA18, SPATA2, SPATA21, SPATA24, SPATA2L, SPATA31F1, SPATA4, SPATA45, SPATA7, SPC24, SPC25, SPCS3, SPDL1, SPDYA, SPECC1L, SPEF1, SPESP1,
SPG11, SPG21, SPG7, SPHK1, SPHK2, SPI1, SPIB, SPICE1, SPIN1, SPIN4, SPINDOC, SPINK4, SPIRE2, SPMAP1, SPN, SPNS1, SPNS2, SPNS3, SPOP, SPOUT1, SPPL2A, SPR, SPRED2, SPRED3, SPRING1,
SPRY1, SPRY4, SPRYD4, SPRYD7, SPSB2, SPSB3, SPTAN1, SPTBN4, SPTLC2, SPTSSA, SQLE, SQSTM1, SRA1, SRBD1, SRD5A1, SREBF1, SREK1, SREK1IP1, SRF, SRFBP1, SRL, SRM, SRMS, SRP14, SRP19,
SRP54, SRP68, SRP72, SRPK1, SRPK2, SRPRA, SRPRB, SRR, SRRD, SRRM1, SRRT, SRSF1, SRSF3, SRSF4, SRSF7, SRSF9, SRXN1, SS18, SS18L2, SSB, SSBP1, SSC4D, SSC5D, SSH2, SSH3,
SSMEM1, SSNA1, SSR1, SSR2, SSR3, SSU72, SSX2IP, ST3GAL1, ST3GAL2, ST3GAL5, ST6GALNAC3, STAB1, STAG1, STAG2, STAM2, STAMBP, STAP1, STAP2, STARD3, STARD3NL, STARD4, STARD5, STARD6, STARD7, STAT1,
STAT2, STAT3, STAT5A, STAT6, STAU1, STIL, STIM2, STING1, STIP1, STK11IP, STK25, STK33, STK35, STK36, STK4, STKLD1, STMN1, STMN4, STN1, STOM, STOML1, STOML2, STOML3, STON2, STPG1,
STPG3, STRA13, STRADA, STRAP, STRBP, STRIP1, STRIP2, STRN, STRN4, STUB1, STUM, STX11, STX12, STX16, STX17, STX18, STX1A, STX2, STX4, STX6, STX7, STX8, STXBP1, STXBP2, STXBP4,
STXBP5, STYX, STYXL1, SUB1, SUCLG1, SUCLG2, SUDS3, SUFU, SUGCT, SUGP2, SUGT1, SULT1A1, SUMF1, SUMF2, SUMO1, SUMO2, SUMO3, SUN2, SUN3, SUPT5H, SUPT7L, SUPV3L1, SURF1, SURF2, SURF4,
SURF6, SUSD1, SUSD2, SUSD6, SUV39H1, SUV39H2, SUZ12, SV2A, SVIP, SWAP70, SWI5, SWSAP1, SWT1, SYF2, SYNC, SYNE1, SYNE4, SYNGR4, SYNJ1, SYNJ2, SYNRG, SYP, SYPL1, SYT11, SYT3,
SYT5, SYT8, SYTL1, TAC4, TACO1, TADA2A, TADA2B, TADA3, TAF1, TAF10, TAF11, TAF13, TAF15, TAF1B, TAF1C, TAF1D, TAF2, TAF3, TAF4B, TAF5, TAF6, TAF6L, TAF7, TAFAZZIN, TAGAP,
TAGLN2, TANGO2, TAOK2, TAP1, TAP2, TAPBP, TAPBPL, TARBP2, TARDBP, TARM1, TARS1, TARS2, TASOR, TASP1, TATDN3, TAX1BP1, TAX1BP3, TBC1D1, TBC1D10A, TBC1D10C, TBC1D13, TBC1D15, TBC1D17, TBC1D20, TBC1D22A,
TBC1D22B, TBC1D25, TBC1D31, TBC1D32, TBC1D5, TBC1D8, TBC1D8B, TBC1D9B, TBCA, TBCB, TBCD, TBCE, TBCEL, TBK1, TBKBP1, TBL2, TBL3, TBP, TBPL1, TBXAS1, TCAIM, TCAM1P, TCEAL1, TCEAL5, TCEAL8,
TCEAL9, TCEANC2, TCF12, TCF15, TCF19, TCF23, TCF3, TCHP, TCIRG1, TCN2, TCOF1, TCTA, TCTN1, TCTN3, TDG, TDO2, TDP1, TDRD12, TDRD3, TDRD9, TEAD3, TEC, TECPR1, TECTA, TEDC1,
TEFM, TEKTIP1, TELO2, TENT4A, TENT4B, TEP1, TEPSIN, TERB2, TERC, TERF1, TERF2, TERF2IP, TESK1, TESK2, TESPA1, TET2, TEX10, TEX14, TEX2, TEX22, TEX261, TEX264, TEX30, TEX35, TEX44,
TEX46, TEX9, TF, TFAM, TFB1M, TFCP2, TFDP1, TFDP2, TFE3, TFEB, TFG, TFIP11, TFR2, TFRC, TGFA, TGFB3, TGFBR1, TGFBRAP1, TGIF1, TGIF2, TGM1, TGM4, TGM5, TGM7, TGS1,
THADA, THAP1, THAP11, THAP3, THAP6, THAP7, THBS3, THEM4, THEMIS, THEMIS2, THG1L, THNSL1, THOC1, THOC3, THOC5, THOC6, THOC7, THOP1, THRB, THSD1, THSD7A, THTPA, THUMPD1, THUMPD2, THYN1,
TIA1, TIAL1, TICAM1, TICAM2, TICRR, TIFA, TIGD3, TIGD4, TIGD5, TIMCC, TIMELESS, TIMM10, TIMM10B, TIMM13, TIMM17A, TIMM17B, TIMM21, TIMM22, TIMM29, TIMM44, TIMM50, TIMMDC1, TINAGL1, TIPE1, TIPE2,
TIPRL, TJAP1, TK2, TKFC, TLCD1, TLCD3A, TLCD3B, TLCD5, TLE2, TLE4, TLE5, TLE6, TM2D1, TM2D2, TM2D3, TM4SF19, TM4SF20, TM4SF5, TM6SF2, TM7SF2, TM7SF3, TM9SF2, TM9SF4, TMA7, TMBIM4,
TMC4, TMC6, TMC8, TMCC1, TMCC3, TMCO4, TMCO6, TMED1, TMED2, TMED3, TMED4, TMED5, TMED6, TMED8, TMED9, TMEM100, TMEM101, TMEM106A, TMEM106B, TMEM106C, TMEM107, TMEM109, TMEM11, TMEM115, TMEM120A,
TMEM120B, TMEM126B, TMEM127, TMEM131L, TMEM134, TMEM135, TMEM139, TMEM143, TMEM144, TMEM14A, TMEM14C, TMEM150A, TMEM150B, TMEM151B, TMEM160, TMEM161A, TMEM161B, TMEM165, TMEM167A, TMEM168, TMEM170A, TMEM171, TMEM175, TMEM179B, TMEM18,
TMEM184B, TMEM184C, TMEM185A, TMEM192, TMEM198B, TMEM201, TMEM202, TMEM203, TMEM208, TMEM209, TMEM210, TMEM214, TMEM216, TMEM217, TMEM218, TMEM219, TMEM220, TMEM222, TMEM223, TMEM230, TMEM231, TMEM234, TMEM237, TMEM240, TMEM242,
TMEM245, TMEM248, TMEM25, TMEM250, TMEM253, TMEM256, TMEM258, TMEM260, TMEM263, TMEM266, TMEM267, TMEM268, TMEM278, TMEM33, TMEM35B, TMEM38A, TMEM39A, TMEM39B, TMEM40, TMEM41A, TMEM41B, TMEM42, TMEM43, TMEM44, TMEM50B,
TMEM53, TMEM62, TMEM63A, TMEM63B, TMEM64, TMEM67, TMEM68, TMEM69, TMEM70, TMEM71, TMEM79, TMEM80, TMEM86B, TMEM87A, TMEM87B, TMEM88, TMEM8B, TMEM9, TMEM94, TMEM95, TMEM97, TMF1, TMOD3, TMOD4, TMPO,
TMPPE, TMPRSS12, TMT1A, TMT1B, TMTC2, TMTC3, TMTC4, TMUB1, TMX1, TMX3, TNF, TNFAIP1, TNFAIP8, TNFRSF12A, TNFRSF13B, TNFRSF13C, TNFRSF14, TNFRSF18, TNFRSF4, TNFRSF9, TNFSF10, TNFSF12, TNFSF14, TNIK, TNIP2,
TNIP3, TNK2, TNKS, TNKS2, TNNC1, TNNI1, TNP2, TNPO1, TNRC6A, TNRC6B, TNRC6C, TNS2, TOE1, TOGARAM1, TOLLIP, TOM1, TOM1L1, TOM1L2, TOMM20, TOMM20L, TOMM22, TOMM40L, TOMM5, TOMM7, TONSL,
TOP1, TOP1MT, TOP2A, TOPBP1, TOPORS, TOR1AIP2, TOR1B, TOR3A, TOR4A, TP53, TP53BP1, TP53BP2, TP53I13, TP53INP1, TP53INP2, TP53RK, TP73, TPCN1, TPCN2, TPD52L2, TPGS1, TPGS2, TPH2, TPI1, TPK1,
TPM3, TPMT, TPP1, TPP2, TPPP, TPR, TPRA1, TPRG1L, TPRKB, TPRN, TPSAB1, TPSB2, TPSG1, TPST1, TPST2, TPX2, TRA2A, TRA2B, TRABD, TRADD, TRAF2, TRAF5, TRAF6, TRAFD1, TRAIP,
TRAK1, TRAM2, TRAP1, TRAPPC1, TRAPPC11, TRAPPC14, TRAPPC2, TRAPPC2L, TRAPPC3, TRAPPC4, TRAPPC5, TRAPPC6B, TRAPPC8, TREM2, TREML2, TRIB1, TRIM13, TRIM14, TRIM15, TRIM17, TRIM21, TRIM23, TRIM24, TRIM25, TRIM26,
TRIM27, TRIM28, TRIM3, TRIM31, TRIM35, TRIM37, TRIM39, TRIM40, TRIM44, TRIM45, TRIM46, TRIM5, TRIM55, TRIM56, TRIM6-TRIM34, TRIOBP, TRIP10, TRIP11, TRIP13, TRIP4, TRIP6, TRIR, TRIT1, TRMO, TRMT1,
TRMT10A, TRMT10B, TRMT11, TRMT112, TRMT13, TRMT1L, TRMT5, TRMT6, TRMT61A, TRMT61B, TRMU, TRNAU1AP, TRNT1, TROAP, TRPC2, TRPC4AP, TRPM4, TRPM7, TRPT1, TRUB1, TRUB2, TSACC, TSC1, TSC2, TSC22D3,
TSC22D4, TSEN15, TSEN2, TSEN54, TSFM, TSG101, TSGA10, TSGA13, TSKS, TSLIG1, TSLIG2, TSLIG3A, TSLIG3C, TSN, TSNAXIP1, TSPAN1, TSPAN14, TSPAN18, TSPAN31, TSPAN33, TSPAN4, TSPO2, TSPOAP1, TSPYL1, TSPYL2,
TSPYL3, TSR1, TSR3, TSSC4, TSSK1B, TSSK6, TST, TSTD2, TSTD3P, TTBK2, TTC1, TTC13, TTC16, TTC19, TTC21A, TTC23, TTC27, TTC28, TTC38, TTC39A, TTC4, TTC5, TTC7A, TTC7B, TTC8,
TTF2, TTI1, TTI2, TTK, TTLL1, TTLL11, TTLL12, TTLL13, TTLL4, TTLL5, TTPAL, TTYH2, TTYH3, TUBA1A, TUBA1B, TUBA1C, TUBB, TUBB2A, TUBB2B, TUBD1, TUBG1, TUBGCP2, TUBGCP3, TUBGCP4, TUBGCP5,
TUBGCP6, TUFM, TUFT1, TULP3, TULP4, TUSC1, TUSC2, TUSC3, TWF1, TWF2, TWNK, TWSG1, TXK, TXLNA, TXLNB, TXLNG, TXN2, TXNDC11, TXNDC12, TXNDC15, TXNDC17, TXNDC5, TXNL1, TXNL4B, TXNRD1,
TYK2, TYRO3, TYW1, TYW2, TYW3, U2AF1, U2AF1L4, UAP1, UAP1L1, UBA2, UBA3, UBA5, UBA6, UBA7, UBAC1, UBALD1, UBAP1, UBAP2, UBE2A, UBE2B, UBE2C, UBE2D2, UBE2D4, UBE2E1, UBE2F,
UBE2G1, UBE2G2, UBE2J1, UBE2J2, UBE2K, UBE2L3, UBE2L6, UBE2N, UBE2V2, UBE2W, UBE2Z, UBE3A, UBE3D, UBE4A, UBFD1, UBIAD1, UBL3, UBL4A, UBL5, UBL7, UBOX5, UBP1, UBQLN1, UBQLN4, UBR1,
UBR3, UBR4, UBTD1, UBTF, UBXN11, UBXN2A, UBXN2B, UBXN4, UBXN6, UBXN7, UBXN8, UCHL3, UCK1, UCK2, UCKL1, UCMA, UCP1, UCP2, UCP3, UEVLD, UFC1, UFD1, UFL1, UFM1, UFSP2,
UGDH, UGP2, UGT1A10, UGT1A5, UHMK1, UHRF1, UIMC1, ULK2, ULK3, ULK4, UMPS, UNC119B, UNC13A, UNG, UNK, UNKL, UPF3A, UPK3B, UPRT, UQCC1, UQCC2, UQCC4, UQCC6, UQCR10, UQCR11,
UQCRB, UQCRC2, UQCRFS1, UQCRH, UQCRQ, URB1, URB2, URM1, UROD, UROS, USB1, USE1, USF1, USHBP1, USO1, USP1, USP10, USP11, USP12, USP14, USP16, USP18, USP19, USP20, USP21,
USP22, USP27X, USP28, USP29, USP30, USP31, USP33, USP35, USP36, USP37, USP38, USP39, USP4, USP40, USP42, USP44, USP45, USP46, USP47, USP48, USP49, USP5, USP53, USP6NL, USP7,
USP8, USP9X, UTP15, UTP18, UTP20, UTP23, UTP25, UTP4, UTP6, UTRN, UVRAG, UVSSA, UXS1, VAC14, VAMP1, VAMP2, VAMP4, VAPA, VAPB, VARS2, VASN, VAT1, VAV2, VBP1, VCL,
VCP, VCPIP1, VCPKMT, VDAC1, VDAC3, VDR, VEGFB, VEZF1, VEZT, VGF, VIM, VIPAS39, VIRMA, VKORC1L1, VMA12, VMA21, VMA22, VOPP1, VPS11, VPS13B, VPS16, VPS18, VPS25, VPS26A, VPS26C,
VPS28, VPS33A, VPS35L, VPS36, VPS37C, VPS37D, VPS39, VPS41, VPS4A, VPS4B, VPS50, VPS51, VPS52, VPS53, VPS54, VPS8, VPS9D1, VRK1, VRK2, VRK3, VSIR, VTA1, VTI1A, VTI1B, VTN,
VWA3A, VWA5A, VWA5B2, VWA7, VWA8, VWCE, WAC, WARS1, WARS2, WAS, WASF1, WASHC1, WASHC3, WASHC4, WASHC5, WBP1L, WBP2, WDCP, WDFY1, WDFY2, WDHD1, WDPCP, WDR1, WDR11, WDR12,
WDR13, WDR18, WDR19, WDR20, WDR24, WDR25, WDR27, WDR3, WDR31, WDR33, WDR36, WDR37, WDR4, WDR41, WDR43, WDR45, WDR46, WDR47, WDR48, WDR5, WDR54, WDR55, WDR59, WDR5B, WDR6,
WDR62, WDR7, WDR70, WDR74, WDR75, WDR81, WDR82, WDR90, WDR91, WDR93, WDSUB1, WDTC1, WEE1, WFDC3, WFIKKN1, WHR1, WIF1, WIPF2, WIPI1, WIPI2, WIZ, WNK1, WNK4, WNT10B, WNT2,
WNT8A, WRAP53, WRAP73, WRN, WRNIP1, WSB2, WTAP, WWOX, WWP1, XAB2, XAF1, XBP1, XK, XKR5, XKR8, XKR9, XPA, XPC, XPNPEP2, XPNPEP3, XPO5, XPO6, XPR1, XRCC1, XRCC2,
XRCC3, XRCC4, XRCC5, XRN1, XRN2, XTBD1, XXYLT1, XYLB, XYLT2, YAE1, YAF2, YAP1, YARS1, YARS2, YBX1, YBX2, YBX3, YEATS2, YEATS4, YES1, YIF1A, YIF1B, YIPF1, YIPF2, YIPF3,
YIPF4, YIPF5, YIPF6, YJU2, YKT6, YME1L1, YPEL1, YPEL3, YPEL5, YRDC, YTHDC2, YTHDF3, YWHAB, YWHAG, YWHAQ, YWHAZ, ZBED4, ZBED5, ZBTB12, ZBTB14, ZBTB16, ZBTB17, ZBTB18, ZBTB21, ZBTB22,
ZBTB24, ZBTB3, ZBTB32, ZBTB37, ZBTB39, ZBTB4, ZBTB40, ZBTB41, ZBTB42, ZBTB43, ZBTB44, ZBTB45, ZBTB48, ZBTB49, ZBTB6, ZBTB7A, ZBTB7B, ZBTB8A, ZBTB9, ZC2HC1A, ZC2HC1C, ZC3H10, ZC3H11D, ZC3H12A, ZC3H12C,
ZC3H13, ZC3H14, ZC3H15, ZC3H3, ZC3H6, ZC3H7A, ZC3H7B, ZC3H8, ZC3HAV1L, ZC3HC1, ZCCHC10, ZCCHC4, ZCCHC7, ZCCHC8, ZCCHC9, ZCRB1, ZCWPW1, ZDHHC12, ZDHHC13, ZDHHC16, ZDHHC18, ZDHHC19, ZDHHC20, ZDHHC21, ZDHHC23,
ZDHHC24, ZDHHC4, ZDHHC6, ZDHHC7, ZDHHC8, ZDHHC9, ZEB1, ZEB2, ZER1, ZFAND1, ZFAND2A, ZFAND3, ZFAND4, ZFAND5, ZFAND6, ZFAT, ZFHX2, ZFP1, ZFP14, ZFP28, ZFP3, ZFP30, ZFP36, ZFP36L1, ZFP41,
ZFP69, ZFP82, ZFPL1, ZFR2, ZFTRAF1, ZFYVE1, ZFYVE16, ZFYVE19, ZFYVE21, ZG16, ZGRF1, ZHX1, ZHX2, ZHX3, ZKSCAN1, ZKSCAN4, ZKSCAN5, ZKSCAN8, ZMAT2, ZMAT3, ZMAT5, ZMIZ2, ZMPSTE24, ZMYM1, ZMYM2,
ZMYM3, ZMYM4, ZMYM6, ZMYND10, ZMYND11, ZMYND12, ZMYND19, ZNF106, ZNF12, ZNF14, ZNF146, ZNF148, ZNF169, ZNF174, ZNF175, ZNF18, ZNF180, ZNF184, ZNF189, ZNF2, ZNF202, ZNF205, ZNF207, ZNF208, ZNF213,
ZNF226, ZNF235, ZNF239, ZNF24, ZNF248, ZNF251, ZNF263, ZNF266, ZNF267, ZNF274, ZNF275, ZNF276, ZNF277, ZNF281, ZNF282, ZNF292, ZNF3, ZNF318, ZNF319, ZNF32, ZNF322, ZNF324, ZNF326, ZNF329, ZNF35,
ZNF358, ZNF367, ZNF382, ZNF385A, ZNF394, ZNF395, ZNF397, ZNF398, ZNF407, ZNF408, ZNF410, ZNF414, ZNF416, ZNF420, ZNF426, ZNF428, ZNF43, ZNF436, ZNF438, ZNF442, ZNF444, ZNF445, ZNF446, ZNF449, ZNF451,
ZNF471, ZNF473, ZNF48, ZNF483, ZNF496, ZNF511, ZNF512, ZNF519, ZNF526, ZNF551, ZNF559-ZNF177, ZNF560, ZNF563, ZNF565, ZNF569, ZNF574, ZNF579, ZNF585A, ZNF593, ZNF595, ZNF597, ZNF598, ZNF605, ZNF606, ZNF608,
ZNF623, ZNF627, ZNF628, ZNF629, ZNF638, ZNF639, ZNF644, ZNF653, ZNF664, ZNF665, ZNF667, ZNF672, ZNF676, ZNF688, ZNF689, ZNF692, ZNF7, ZNF706, ZNF707, ZNF710, ZNF717, ZNF726, ZNF729, ZNF740, ZNF750,
ZNF761, ZNF764, ZNF768, ZNF771, ZNF780A, ZNF784, ZNF786, ZNF791, ZNF799, ZNF8, ZNF800, ZNF821, ZNF830, ZNF846, ZNF91, ZNF93, ZNG1A, ZNHIT1, ZNHIT2, ZNHIT3, ZNHIT6, ZNRD2, ZNRF2, ZNRF3, ZPBP,
ZPBP2, ZPR1, ZRSR2, ZRSR2P1, ZSCAN10, ZSCAN12, ZSCAN2, ZSCAN20, ZSCAN21, ZSCAN22, ZSCAN25, ZSCAN26, ZSCAN29, ZSWIM1, ZSWIM3, ZSWIM4, ZSWIM7, ZUP1, ZW10, ZWILCH, ZWINT, ZXDB, ZXDC, ZYG11B, ZYX,
ZZZ3
